# Cortical thick ascending limb cell (CTAL cell), Epithelium

Organism: Mus musculus
Source: CellMarker 2.0
Tissue: Epithelium
Condition: normal

Marker genes (2):
- Slc12a1 (solute carrier family 12, member 1): review (PMID 31253652)
- Umod (uromodulin): review (PMID 31253652)

Papers: Renal-Tubule Epithelial Cell Nomenclature for Single-Cell RNA-Sequencing Studies. Journal of the American Society of Nephrology : JASN 2019 (PMID 31253652)
